# GO0051443 positive regulation of ubiquitin protein ligase activity

Organism: Homo sapiens
Source: miEAA, miRWalk GO mature

microRNAs (40):
hsa-let-7b-5p, hsa-let-7g-5p, hsa-miR-100-5p, hsa-miR-106b-3p, hsa-miR-124-3p, hsa-miR-128-3p, hsa-miR-149-5p, hsa-miR-155-5p, hsa-miR-15a-5p, hsa-miR-15b-5p, hsa-miR-16-5p, hsa-miR-192-5p, hsa-miR-194-5p, hsa-miR-200b-3p, hsa-miR-200c-3p, hsa-miR-21-5p, hsa-miR-215-5p, hsa-miR-218-5p, hsa-miR-221-3p, hsa-miR-24-3p, hsa-miR-26b-5p, hsa-miR-27a-3p, hsa-miR-302b-3p, hsa-miR-31-5p, hsa-miR-320a-3p,
hsa-miR-320c, hsa-miR-324-5p, hsa-miR-335-5p, hsa-miR-33a-5p, hsa-miR-484, hsa-miR-708-5p, hsa-miR-744-5p, hsa-miR-769-3p, hsa-miR-874-3p, hsa-miR-877-5p, hsa-miR-9-5p, hsa-miR-92a-1-5p, hsa-miR-92a-3p, hsa-miR-96-5p, hsa-miR-98-5p
